# toxin catabolic process

Organism: Aspergillus nidulans FGSC A4
Source: Gene Ontology annotations
Aspect: biological process
Evidence codes: IBA biological aspect of ancestor

The chemical reactions and pathways resulting in the breakdown of toxin, a poisonous compound (typically a protein) that is produced by cells or organisms and that can cause disease when introduced into the body or tissues of an organism.

Genes annotated directly (2):
- ANIA_00377 (aldo/keto reductase family protein): involved in, IBA
- ANIA_00675 (aldo/keto reductase family protein): involved in, IBA

Further genes annotated to more specific terms (1):
- flbA (developmental regulator FlbA)

Identifier: GO:0009407
Synonyms: toxin breakdown; toxin catabolism; toxin degradation
Parent terms: is a catabolic process; is a toxin metabolic process; is a detoxification
Child terms with annotated genes: sterigmatocystin catabolic process (1)
